Phenotype: abdominal dorsal multidendritic neuron ddaD
Species: Drosophila melanogaster
Database: FlyBase phenotype annotations (phenotypic class, or the anatomical structure affected)
Description: Larval ddaD neuron with its soma in an abdominal segment. It develops from a common precursor with the abdominal desC neuron (Veling et al., 2019). It has strong outputs to the Jaam2 and Jaam3 neurons (Heckscher et al., 2015), as well as A27j and A02b (Schneider-Mizell et al., 2016). It is remodeled into the adult ddaD neuron during metamorphosis (Shimono et al., 2009).
Identifier: FBbt:00002410
Parent terms: is a larval dorsal multidendritic neuron ddaD; is a abdominal dorsal multidendritic neuron

Genes whose perturbation gives this phenotype (2):
- lola (longitudinals lacking): lola<c46> (somatic clone, third instar larval stage) PMID:24290980
- pnr (pannier): pnr<VX6> (somatic clone, third instar larval stage) PMID:24290980
